Organism: Homo sapiens
Source: miEAA, miRTarBase mature

microRNAs (2):
hsa-miR-16-5p hsa-miR-155-5p

microRNA set: FAM96B
